Organism: Bos taurus
Source: Gene Ontology annotations
Aspect: biological process
Evidence codes: IEA electronic annotation

Genes annotated directly (3):
- CHRD (chordin): involved in, IEA
- APOE (apolipoprotein E): involved in, IEA
- PRF1 (perforin 1): involved in, IEA

GO term: protein import
The targeting and directed movement of proteins into a cell or organelle. Not all import involves an initial targeting event.
Identifier: GO:0017038
Synonyms: protein uptake
Parent terms: is a protein transport
